Leukemia_Bogni06_82genes_228BLineage
Homo sapiens, GeneSigDB

Supplementary Table S2: Candidate genes associated with t-ML development after ALL treatment. Using a Cox regression model among the 228 B-lineage patients  we found 83 probes significantly associated with t-ML development (? = 0.01). Probeset: probe set name. Description: Gene annotations for the human U95A chip  available at http://hcapps2.web.stjude.org/hcnetdat/affy/u95Av2.php Relative expression of the probe set in those who did develop t-ML compared to those who did not

Tissue: Leukemia
Study organism: Human
Platform: affy_HG-U95Av2
Source paper: PMID 16341039, TableS21

Genes (60):
- ACOX1 (acyl-CoA oxidase 1)
- BLVRA (biliverdin reductase A)
- BTN3A3 (butyrophilin subfamily 3 member A3)
- CCND1 (cyclin D1)
- CCNG1 (cyclin G1)
- CCNG2 (cyclin G2)
- CD2AP (CD2 associated protein)
- CDH2 (cadherin 2)
- CDK8 (cyclin dependent kinase 8)
- CLDN11 (claudin 11)
- CLPP (caseinolytic mitochondrial matrix peptidase proteolytic subunit)
- DDR1 (discoidin domain receptor tyrosine kinase 1)
- DDX17 (DEAD-box helicase 17)
- DNAJA2 (DnaJ heat shock protein family (Hsp40) member A2)
- EFEMP1 (EGF-like fibulin extracellular matrix protein 1)
- EFNA2 (ephrin A2)
- EPB41 (erythrocyte membrane protein band 4.1)
- FBXO21 (F-box protein 21)
- FLNA (filamin A)
- FMO3 (flavin containing dimethylaniline monoxygenase 3)
- FSCN2 (fascin actin-bundling protein 2, retinal)
- H4C3 (H4 clustered histone 3)
- HLA-DPB1 (major histocompatibility complex, class II, DP beta 1)
- HLA-DQB1 (major histocompatibility complex, class II, DQ beta 1)
- HP (haptoglobin)
- IGLJ3 (immunoglobulin lambda joining 3)
- INHBB (inhibin subunit beta B)
- KLRC2 (killer cell lectin like receptor C2)
- MPST (mercaptopyruvate sulfurtransferase)
- MRPL28 (mitochondrial ribosomal protein L28)
- MRPS12 (mitochondrial ribosomal protein S12)
- MTMR8 (myotubularin related protein 8)
- MYB (MYB proto-oncogene, transcription factor)
- NFATC4 (nuclear factor of activated T cells 4)
- NKTR (natural killer cell triggering receptor)
- NPR2 (natriuretic peptide receptor 2)
- NR2C1 (nuclear receptor subfamily 2 group C member 1)
- PAX5 (paired box 5)
- PDE3A (phosphodiesterase 3A)
- PGK1 (phosphoglycerate kinase 1)
- PPT2 (palmitoyl-protein thioesterase 2)
- PREP (prolyl endopeptidase)
- PTGDS (prostaglandin D2 synthase)
- RFNG (RFNG O-fucosylpeptide 3-beta-N-acetylglucosaminyltransferase)
- RPL11 (ribosomal protein L11)
- RPL17 (ribosomal protein L17)
- RPS27A (ribosomal protein S27a)
- RXRB (retinoid X receptor beta)
- S100A2 (S100 calcium binding protein A2)
- S100A4 (S100 calcium binding protein A4)
- SEC24A (SEC24 homolog A, COPII component)
- SEMA6C (semaphorin 6C)
- SGPL1 (sphingosine-1-phosphate lyase 1)
- SLC10A1 (solute carrier family 10 member 1)
- SLC25A6 (solute carrier family 25 member 6)
- SLC35G6 (solute carrier family 35 member G6)
- TBC1D5 (TBC1 domain family member 5)
- TNFRSF10B (TNF receptor superfamily member 10b)
- VTI1B (vesicle transport through interaction with t-SNAREs 1B)
- ZFYVE26 (zinc finger FYVE-type containing 26)
